mitochondrial citrate transmembrane transport
Gallus gallus, Gene Ontology annotations

The directed movement of citrate, 2-hydroxy-1,2,3-propanetricarboxylate, into or out of a mitochondrial matrix.

Identifier: GO:0006843
Parent terms: is a citrate transport; is a mitochondrial tricarboxylic acid transmembrane transport
Aspect: biological process
Evidence codes: IBA biological aspect of ancestor; IEA electronic annotation

Genes annotated directly (1):
- SLC25A1 (solute carrier family 25 member 1): involved in, IBA; IEA
